Gene set: PKC gamma calcium signaling in ataxia
Species: Homo sapiens
Database: Harmonizome dataset WikiPathways Pathways 2024
Link: https://www.wikipathways.org/pathways/WP4760.html
Set type: pathway
Association: protein-pathway associations from curated pathways
Measurement: association by literature curation

Genes (22):
ATP2B2 CA8 CACNA1A GNA11 GNA14 GNA15 GNAQ GRIA1 GRIA2 GRIA3 GRIA4 GRM1 HOMER3 ITPR1 PDK1 PLCB1 PLCB2 PLCB3 PLCB4 PRKCG RYR3 TRPC3
